Disease: severe congenital neutropenia 5
Species: Xenopus tropicalis
Database: Alliance of Genome Resources disease annotations
Description: A severe congenital neutropenia characterized by neutropenia and neutrophil dysfunction, a lack of response to G-CSF, life-threatening infections, bone marrow fibrosis, and renal extramedullary hematopoiesis that has material basis in homozygous or compound heterozygous mutation in the VPS45 gene on chromosome 1q21.2.
Identifier: DOID:0112132
Synonyms: congenital neutropenia-bone marrow fibrosis-nephromegaly syndrome; congenital neutropenia-myelofibrosis-nephromegaly syndrome; SCN5; severe congenital neutropenia 5, autosomal recessive; VPS45 deficiency
Parent terms: is a severe congenital neutropenia; is a autosomal recessive disease
Evidence codes: IEA electronic annotation

Associated genes (1):
- vps45 (vacuolar protein sorting 45 homolog): implicated via orthology, IEA based on VPS45 (Hsa), vps-45 (Cel)
